TG(24:1(15Z)/14:0/20:5(5Z,8Z,11Z,14Z,17Z))
Homo sapiens, Harmonizome dataset HMDB Metabolites of Enzymes

Link: http://www.hmdb.ca/metabolites/HMDB51929
Set type: metabolite
Association: protein-metabolite associations by manual literature curation
Measurement: association by literature curation

Genes (34):
- APOA1 (apolipoprotein A1)
- APOA4 (apolipoprotein A4)
- APOA5 (apolipoprotein A5)
- APOB (apolipoprotein B)
- APOC3 (apolipoprotein C3)
- APOE (apolipoprotein E)
- CD36 (CD36 molecule (CD36 blood group))
- CEL (carboxyl ester lipase)
- CES1 (carboxylesterase 1)
- CETP (cholesteryl ester transfer protein)
- CPT1A (carnitine palmitoyltransferase 1A)
- CPT1B (carnitine palmitoyltransferase 1B)
- CPT2 (carnitine palmitoyltransferase 2)
- DGAT1 (diacylglycerol O-acyltransferase 1)
- DGAT2 (diacylglycerol O-acyltransferase 2)
- LIPA (lipase A, lysosomal acid type)
- LIPC (lipase C, hepatic type)
- LIPE (lipase E, hormone sensitive type)
- LIPF (lipase F, gastric type)
- LIPG (lipase G, endothelial type)
- LPL (lipoprotein lipase)
- MGLL (monoglyceride lipase)
- MOGAT1 (monoacylglycerol O-acyltransferase 1)
- MOGAT2 (monoacylglycerol O-acyltransferase 2)
- MOGAT3 (monoacylglycerol O-acyltransferase 3)
- MTTP (microsomal triglyceride transfer protein)
- P4HB (prolyl 4-hydroxylase subunit beta)
- PLB1 (phospholipase B1)
- PNLIP (pancreatic lipase)
- PNLIPRP1 (pancreatic lipase related protein 1)
- PNLIPRP2 (pancreatic lipase related protein 2 (gene/pseudogene))
- PNPLA3 (patatin like domain 3, 1-acylglycerol-3-phosphate O-acyltransferase)
- PNPLA4 (patatin like domain 4, phospholipase and triacylglycerol lipase)
- SLC27A1 (solute carrier family 27 member 1)
